Organism: Homo sapiens
Source: GenCC gene-disease validity submissions

Genes (1):
- NSUN3 (NOP2/Sun RNA methyltransferase 3): limited (autosomal recessive, Labcorp Genetics (formerly Invitae)) PMID:27356879 PMID:32488845; moderate (autosomal recessive, PanelApp Australia) PMID:27356879 PMID:32488845

Disease: combined oxidative phosphorylation deficiency 48
Identifier: MONDO:0033566
